Organism: Arabidopsis thaliana
Source: Gene Ontology annotations
Aspect: molecular function
Evidence codes: IBA biological aspect of ancestor; IDA direct assay; IEA electronic annotation

Genes annotated directly (3):
- NUDT11 (nudix hydrolase homolog 11): enables, IDA PMID:19340986; IDA PMID:22232253; IEA; IBA
- NUDT22 (nudix hydrolase homolog 22): enables, IEA; IBA
- NUDX15 (nudix hydrolase homolog 15): enables, IDA PMID:18815383; IDA PMID:22232253; IEA; IBA

GO term: coenzyme A diphosphatase activity
Catalysis of the reaction: an acyl-coenzyme A or its derivatives + H2O = adenosine 3',5'-bisphosphate + an acyl-4'-phosphopantetheine + 2 H+. This reaction can also use coenzyme A as a substrate.
Identifier: GO:0010945
Parent terms: is a pyrophosphatase activity
